# Epilepsy, Absence, Atypical

Organism: Homo sapiens
Source: DisGeNET, curated associations
Class: Disease or Syndrome

Associated genes (7):
- CACNA1A (calcium voltage-gated channel subunit alpha1 A): score 0.30; CTD; 1 papers
- GABRB3 (gamma-aminobutyric acid type A receptor subunit beta3): score 0.30; CTD; 1 papers
- JRK (Jrk helix-turn-helix protein): score 0.30; CTD; 1 papers
- CACNA1H (calcium voltage-gated channel subunit alpha1 H): score 0.30; CTD; 0 papers
- CACNA2D2 (calcium voltage-gated channel auxiliary subunit alpha2delta 2): score 0.30; CTD; 1 papers
- KCNK9 (potassium two pore domain channel subfamily K member 9): score 0.30; CTD; 1 papers
- EFHC1 (EF-hand domain containing 1): score 0.30; CTD; 0 papers

UMLS: C0751124
